Set: mink1
Species: Danio rerio
Database: FishEnrichr library GO Biological Process 2018
Set type: genes annotated to a Gene Ontology biological process

Genes (53):
ccnd3, cdk1, pimr62, cdk8, si:ch1073-526c11, map2k1, rps8a, rps29, ccna2, map3k22, mdka, gadd45aa, dmbx1a, pimr50, rbl2, gadd45ba, stk3, pak6b, pimr55, dmbx1b, ccna1, stk10, sema3d, pimr56, rpl36a,
pimr54, si:ch211-122l14, LOC795735, ddx4, si:ch211-171h4, runx1t1, rpl23a, map3k14a, ssrp1a, pimr46, pimr47, pes1, gadd45bb, pimr53, pimr51, gadd45ab, tsc2, LOC101882006, si:ch211-202m22, fbxl18, rps7, insm1a, si:ch211-152f23, cdk11b, pimr48,
map2k5, ccnd1, si:dkey-58b18
